Therapeutic Target Database, clinical trial target

Drugs by highest clinical status
Phase 2: Peptide YY 3-36 (modulator)

Function: This gut peptide inhibits exocrine pancreatic secretion, has a vasoconstrictory action and inhibitis jejunal and colonic mobility.
Class: NPY family
Synonyms: PYY-II
Gene: PYY
Target: Peptide tyrosine tyrosine PYY (PYY)
